# HMGN3 (high mobility group nucleosomal binding domain 3)

Organism: Homo sapiens
Source: ChEA3, ARCHS4 co-expression library
Content: the 300 genes whose expression follows the factor's most closely across public RNA-seq samples

Co-expressed genes (300):
TSPAN6, SRP14, SRP9, SNRPG, SNRPF, LSM3, COXFA4, H2AZ1, NDUFS5, TOMM5, SSBP1, SUMO2, PSMA4, GNG5, ATP5PO, SNRPE, NDUFB3, LSM5, DPY30, UQCR10, TMEM258, ROMO1, SNRPD2, PSMB1, SLIRP,
FKBP3, NDUFB4, PSMB5, EEF1E1, PRDX3, SUMO1, COA3, HSPE1, SEM1, CKS1B, MRPL51, NDUFA13, SNRPC, PRDX4, TXNDC17, PSMA2, MRPS18C, PSMA3, MRPL13, SNRPD1, TLN1, GTF3C6, HMGB3, MRPS21, DNM2,
RPL15, CKS2, TIMM8B, EXOSC8, NDUFA12, ATP5IF1, RBX1, SF3B6, SKP1, PHPT1, COX7A2, SARNP, NDUFC1, COX6A1, MRPL22, CYB5A, GMNN, ATP5ME, ATP5MC1, NDUFA1, ATP5MG, MYH9, SNRPD3, MRPL33, RAN,
TCEAL8, HINT1, ATXN7L3, SSB, ANAPC11, NOP10, POLR2I, CNIH4, MINK1, NDUFB6, ATP5MK, TAOK2, BEX3, NDUFA6, POLR2F, POMP, UBL5, SUPT6H, PPP1R9B, HMGN2, PRRC2A, UBE2V2, ATP5MF, RAB35, NDUFC2-KCTD14,
SH3BP5L, UPF1, DGUOK, OSTC, CIC, COX16, BLTP2, HSBP1, NHP2, NDUFB8, DNAJC19, PARK7, LDHB, HMGB1, TMA7, SMIM26, DAD1, LASP1, COMMD6, LAMTOR5, NDUFAB1, ATP6V1G1, KDM5C, HIKESHI, GCSH,
ACP1, GSTP1, PPP6R1, DNAJC5, NDUFS4, FBRS, ENY2, PET100, LRP10, DYNLT1, ARHGEF2, PCNX3, ATP5F1C, CIAO2A, MRPL11, MPRIP, TMEM14B, SBF1, PDCD5, IMMP1L, ACAT2, HAUS1, NOP9, ERVMER34-1, EHBP1L1,
MRPL42, THYN1, SZRD1, MYO9B, ISY1-RAB43, NDUFA2, SBNO2, MDK, GNB1, UQCC2, INPPL1, IGF2R, ZC3H7B, MSN, ABRACL, MOGS, NPLOC4, ZBTB7B, PICALM, COX6B1, GANAB, MRPL50, BAG6, KMT2D, PIEZO1,
SUB1, GGCT, AKT1, PFDN4, PTRHD1, PSMB6, CDC42BPB, NDUFA7, POLR2G, CHPF2, ZSWIM8, NME1, ZDHHC5, TMEM259, WDR1, DLST, ANKRD52, PRKCSH, CENPW, GNB2, SKI, RAB5C, BCCIP, OGFR, INTS1,
FLNA, EIF4G1, CNPY2, DYNLL1, UBR4, TRMT112, MFAP2, SYMPK, SEC16A, PPP1R18, SMCR8, MAD2L1, RAPGEF1, PLEKHM2, ELF4, MGAT4B, HNRNPUL1, GGH, EMC4, CENPB, MAP7D1, PNPLA6, FLII, PACS1, NACC1,
PKN1, TIMM10, KGD4, SERF2, MRPS14, MRPL27, UQCRQ, COPS9, ARL3, LSM7, CDC123, CISD1, MTA2, FAM120A, SRRM2, U2AF2, NDUFV2, HNRNPL, COA4, GNAI2, TMEM256, COX5A, SEC61A1, TBCA, ATP5MC2,
TCEAL9, COX17, ARHGDIA, HNRNPUL2-BSCL2, PBX2, HIGD1A, PCLAF, VPS29, BOLA3, CHD3, MRPL39, CENPN, NUCB1, PRKACA, SMIM20, WDTC1, MORF4L1, MARK2, NEDD8, ANAPC2, GRINA, LAMP1, TIMM13, MORN2, SUN2,
MAGOHB, ANAPC13, ERF, RPL7, PPP3R1, PDHB, CDC26, SDHAF3, ATP5PB, TIMM17B, SNRPA1, MDH1, GTF2A2, PPP1R12C, ERGIC1, STAT6, APH1A, TPRKB, TNRC18, ZFAND3, TRIP12, PRDX1, ATRAID, NEURL4, TMEM97
